Armfield syndrome
Homo sapiens, GenCC gene-disease validity submissions

Identifier: MONDO:0010284

Genes (1):
- FAM50A (family with sequence similarity 50 member A): moderate (x-linked, Ambry Genetics); strong (x-linked, PanelApp Australia) PMID:32703943
